paranasal sinus disease
Caenorhabditis elegans, Alliance of Genome Resources disease annotations

Diseases affecting or involving the PARANASAL SINUSES and generally manifesting as inflammation, abscesses, cysts, or tumors.

Identifier: DOID:1352
Synonyms: disorder of nasal sinus; paranasal sinus diseases
Parent terms: is a nose disease
Child terms with annotated genes: sinusitis (4); Paranasal Sinus Neoplasms (20)
Evidence codes: IEA electronic annotation

Associated genes (2):
- glb-14 (Globin domain-containing protein): implicated via orthology, IEA based on HBB (Hsa)
- glb-34 (Globin domain-containing protein): implicated via orthology, IEA based on HBB (Hsa)

Further genes annotated to more specific terms (24):
- blmp-1 (B lymphocyte-induced maturation protein 1 homolog)
- cht-1 (putative endochitinase)
- cki-2 (Cyclin-dependent kinase inhibitor domain-containing protein)
- gpx-3 (Glutathione peroxidase 3)
- gpx-4 (Glutathione peroxidase)
- gpx-5 (Glutathione peroxidase)
- K03B8.6 (uncharacterized protein)
- nex-3 (Annexin)
- pgp-1 (Multidrug resistance protein pgp-1)
- pgp-12 (P-GlycoProtein related)
- pgp-14 (P-glycoprotein 14)
- pgp-2 (ABC-type xenobiotic transporter)
- pgp-3 (Multidrug resistance protein pgp-3)
- pgp-4 (P-GlycoProtein related)
- pgp-5 (P-GlycoProtein related)
- pgp-6 (P-GlycoProtein related)
- pgp-7 (P-GlycoProtein related)
- pgp-8 (P-GlycoProtein related)
- pgp-9 (P-GlycoProtein related)
- pik-1 (Pelle-like serine/threonine-protein kinase pik-1)
- pvf-1 (Platelet-derived growth factor (PDGF) family profile domain-containing protein)
- snfc-5 (SWI/SNF Subunit INI1 DNA binding domain-containing protein)
- sox-2 (HMG box domain-containing protein;Transcription factor sox-2)
- sta-1 (Signal transducer and activator of transcription 1)
